GO term: 2-oxobutyrate catabolic process
Species: Mus musculus
Database: Gene Ontology annotations
Description: The chemical reactions and pathways resulting in the breakdown of 2-oxobutyrate, the anion of the organic acid 2-oxobutyric acid, which contains a ketone group on carbon 2.
Identifier: GO:0019606
Synonyms: 2-oxobutyrate breakdown; 2-oxobutyrate catabolism; 2-oxobutyrate degradation; alpha-ketobutyrate catabolic process; alpha-ketobutyrate catabolism
Parent terms: is a short-chain fatty acid catabolic process
Aspect: biological process
Evidence codes: IEA electronic annotation; ISO sequence orthology

Genes annotated directly (1):
- Phyh (phytanoyl-CoA hydroxylase): involved in, ISO; IEA
